Gene set: TG(20:3(5Z,8Z,11Z)/18:1(11Z)/22:5(4Z,7Z,10Z,13Z,16Z))
Species: Homo sapiens
Database: Harmonizome dataset HMDB Metabolites of Enzymes
Link: http://www.hmdb.ca/metabolites/HMDB51041
Set type: metabolite
Association: protein-metabolite associations by manual literature curation
Measurement: association by literature curation

Genes (34):
CD36, CES1, CPT1A, LIPF, MOGAT2, LPL, APOE, CPT1B, PNPLA4, PNPLA3, MGLL, LIPA, DGAT1, CPT2, APOC3, MOGAT1, DGAT2, LIPC, MTTP, PNLIPRP1, APOA4, LIPE, SLC27A1, PLB1, APOA5,
CETP, MOGAT3, APOA1, LIPG, P4HB, CEL, PNLIPRP2, PNLIP, APOB
